CD4+ T follicular helper cell, Spleen
Mus musculus, CellMarker 2.0

Cell Ontology: CL:0002038
Papers: Identification of novel markers for mouse CD4(+) T follicular helper cells. European journal of immunology 2013 (PMID 24030473)
Tissue: Spleen
Condition: normal

Marker genes (2):
- Nt5e (5' nucleotidase, ecto): reported as CD73; experiment (PMID 24030473)
- FR4: experiment (PMID 24030473)
